Organism: Caenorhabditis elegans
Source: Alliance of Genome Resources disease annotations
Evidence codes: IEA electronic annotation

Associated genes (1):
- mtm-1 (Phosphatidylinositol-3,5-bisphosphate 3-phosphatase mtm-1): implicated via orthology, IEA based on MTMR2 (Hsa), Mtmr2 (Mmu), mtm (Dme)

Disease: Charcot-Marie-Tooth disease type 4B1
A Charcot-Marie-Tooth disease type 4 that has material basis in mutation in the gene encoding the myotubularin-related protein-2 (MTMR2).
Identifier: DOID:0110191
Synonyms: autosomal recessive Charcot-Marie-Tooth disease with focally folded myelin sheaths type 4B1; Charcot-Marie-Tooth disease, demyelinating, type 4B1; Charcot-Marie-Tooth disease, type 4B; Charcot-Marie-Tooth neuropathy, type 4B1; CMT4B; CMT4B1
Parent terms: is a Charcot-Marie-Tooth disease type 4; is a autosomal recessive disease
